Organism: Homo sapiens
Source: TFLink, small- and large-scale evidence

Targets (24):
- RPL8 (ribosomal protein L8)
- SLFN11 (schlafen family member 11)
- SSR2 (signal sequence receptor subunit 2)
- PGK1 (phosphoglycerate kinase 1)
- DUS3L (dihydrouridine synthase 3 like)
- UBXN8 (UBX domain protein 8)
- YKT6 (YKT6 vesicular SNARE protein)
- DNAAF5 (dynein axonemal assembly factor 5)
- PIDD1 (p53-induced death domain protein 1)
- THUMPD3 (THUMP domain 3 tRNA guanosine methyltransferase)
- CWC22 (CWC22 spliceosome associated protein)
- RSL24D1 (ribosomal L24 domain containing 1)
- DDX42 (DEAD-box helicase 42)
- SRGAP3 (SLIT-ROBO Rho GTPase activating protein 3)
- RPLP2 (ribosomal protein lateral stalk subunit P2)
- NR1H2 (nuclear receptor subfamily 1 group H member 2)
- MRPL24 (mitochondrial ribosomal protein L24)
- CCDC9 (coiled-coil domain containing 9)
- GTPBP4 (GTP binding protein 4)
- NBPF1 (NBPF member 1)
- ZNF707 (zinc finger protein 707)
- SECISBP2 (SECIS binding protein 2)
- RPS14 (ribosomal protein S14)
- CCDC47 (coiled-coil domain containing 47)

Transcription factor: FOXR2 (forkhead box R2)
